positive regulation of mitochondrion organization (GO:0010822)
Drosophila melanogaster, FlyEnrichr library GO Biological Process 2018

Set type: genes annotated to a Gene Ontology biological process

Genes (10):
Coa8 Opa1 Fis1 Pink1 Marf park Mul1 Drp1 Pgam5-2 Pgam5
